Organism: Homo sapiens
Source: Enrichr library Rare Diseases GeneRIF ARCHS4 Predictions
Set type: genes associated with a disease
Resource: https://www.ncbi.nlm.nih.gov/gene/about-generif

Genes (200):
B3GALT5, DHRS11, ABCA6, OTC, GSTO2, CLDN7, LRRC19, SLC3A1, FAM3B, MCF2L2, TLCD2, ENPEP, GDA, CLRN3, EPCAM, G6PC1, PTGR1, PCK2, GPD1, ACSL5, MS4A10, SLC13A2, ALDH2, SLC29A4, AOC1,
ENTPD8, CYP3A5, RP11-307A17.2, PBLD, C17orf78, ANKRD9, SLC39A5, C4BPB, DGAT1, CYP2C9, CCL25, ITLN2, SERPINA10, EPB41L4B, ADH1B, MOGAT3, KHK, MEP1B, UGT2B7, SCIN, ENPP7, HHLA2, RETSAT, STAP2, GCNT3,
TM4SF20, SELENOP, SLC6A20, SLC6A19, SLC51B, HADH, MUC17, CYP2C18, ACACB, EPS8L3, AGPAT2, USH1C, MUC3A, ZG16, DPEP1, DEFA6, MAOA, SLC2A2, CMBL, BTNL9, SLC28A1, TSPAN8, PTPN3, ACE2, GPA33,
PLEKHG6, CDH17, UNC5CL, BTNL3, RP11-628J14.1, OPA3, NR1H4, ENTPD5, GUCA2A, SLC17A4, TMIGD1, SACK1F, PLS1, CYP4F2, ASPA, NAT2, KRT20, TMEM253, CNKSR3, APOA4, HSD17B2, BTNL8, ADGRG7, CLCA1, TUBAL3,
A1BG, GBA3, ACOX1, SLC13A1, SLC35A3, SLC5A12, HOOK2, MARCKSL1P2, FUT2, ADIRF, CHP2, ALDOB, ALPI, GNA11, AACS, MTARC2, PEX26, AQP7, DEFA5, PHGR1, CD300LG, SLC5A1, SLC25A16, CYP2J2, PRR15L,
INAVA, MALL, CYB5A, MEP1A, RDH16, AMN, PTPRH, CREB3L3, SLC7A9, AKR7A3, EPHX2, ECHDC2, ACE, ACY1, KCNJ13, PCK1, APOBEC1, NHERF4, MUC13, RP11-400G3.5, MOGAT2, CIDEC, VIL1, CYP4F12, ADH1C,
EXOSC6, CES2, SLC19A3, BCL2L15, NR1I2, PRAP1, XPNPEP2, MTTP, C11orf86, SLC15A1, CDHR5, CUBN, A1CF, RBP2, ADH4, GPT, CPO, SLC23A1, LGALS4, MPST, ANKS4B, TMEM82, HNF4G, GHR, GUCY2C,
ISX, FFAR4, GUCA2B, FABP6, SI, MLXIPL, AADAC, ABCG2, TMEM236, CDHR2, CDX1, MALRD1, PGPEP1, TOR1AIP2, SLC10A2, UGT2A3, C1orf115, MISP, SEC16B, TMEM37, FMO5, MYO1A, GTF2IRD2, HNF4A, MARVELD2

Set: Herrmann syndrome
